PMC10158626-FBA2-5-199-s001.xlsx-ASV Abundance Table-Seqs SRC
Homo sapiens, Enrichr library Rummagene kinases

Study: PMC10158626
Set type: gene sets mined from supplementary tables of open-access papers
Resource: https://rummagene.com/

Genes (12):
ACKR2, C6, C3, C5, C7, C4B_2, DIO2, C4A, MAB21L3, UBA7, DIO3, C4B
